# muscle cell of coxal tergal remotor muscle 48b

Organism: Drosophila melanogaster
Source: FlyBase phenotype annotations (phenotypic class, or the anatomical structure affected)

Any muscle cell (FBbt:00005074) that is part of some coxal tergal remotor muscle 48b (FBbt:00058899).

Genes whose perturbation gives this phenotype (2):
- vtw (vertical wings): vtw<1> PMID:410901; vtw<2> PMID:410901
- wupA (wings up A): wupA<hdp-2> PMID:1899228; wupA<hdp-2> PMID:410901; wupA<hdp-3> PMID:8052239

Identifier: FBbt:00003378
Synonyms: DVM 48b cell
Parent terms: is a coxal tergal remotor muscle cell; part of coxal tergal remotor muscle 48b
